# Pou2f1 (POU domain, class 2, transcription factor 1) (part 2 of 3)

Organism: Mus musculus
Source: UniBind robust binding sites
Method: ChIP-seq peaks with a well-placed motif match, within 1000 bases of a transcription start site; from most of the collection's experiments

Genes with a site, most supported first, continued:
Snu13, Srebf2, Cenpm, Smdt1, Naga, Gm29019, Rrp7a, Poldip3, Rnu12, ENSMUSG00000075511, Bik, Mcat, Tspo, Pnpla3, Mir6392, Samm50, Nup50, 5031439G07Rik, Siral2, Atxn10, Cdpf1, Pkdrej, Ttc38, Gtse1, Trmu,
Gm49548, Celsr1, Gramd4, Cerk, ENSMUSG00000086424, Tbc1d22a, Brd1, Zbed4, Pim3, Trabd, 1810021B22Rik, Tubgcp6, Hdac10, Plxnb2, Dennd6b, Ncaph2, Lmf2, Chkb, ENSMUSG00000079242, Gm44502, C230037L18Rik, Rabl2, Alg10, Mir7648, Zcrb1,
Pphln1, ENSMUSG00000116190, Twf1, Scaf11, Slc38a2, Pced1b, Amigo2, Rpap3, Rapgef3, Tmem106c, Asb8, Ccdc184, Ccnt1, ENSMUSG00000091050, Ddx23, Ddn, Prkag1, Gm49437, ENSMUSG00000116506, Rhebl1, Gm49442, Lmbr1l, 4930578M01Rik, Tuba1c, C1ql4,
Mcrs1, 1700120C14Rik, Prpf40b, Fmnl3, Bcdin3d, Racgap1, Cox14, Cers5, Lima1, Gm49494, Dip2b, Atf1, Slc11a2, Gm5475, Letmd1, ENSMUSG00000097827, Csrnp2, Tfcp2, Pou6f1, Gm49492, Bin2, Cela1, AU021063, Nr4a1, Gm49499,
Eif4b, Spryd3, Soat2, Slc61a1, Espl1, Gm49479, Pfdn5, Myg1, Aaas, Gm36246, Sp1, Prr13, Pcbp2, ENSMUSG00000052414, Atf7, Atp5mc2, Mir688, Calcoco1, Hoxc10, Cbx5, Hnrnpa1, Copz1, Zfp263, Naa60, Gm20695,
Nlrc3, Trap1, Crebbp, Adcy9, Gm15885, Pam16, Coro7, Dnaja3, Nmral1, Hmox2, Cdip1, Ubald1, Anks3, Dnaaf8, Rogdi, Glyr1, Ubn1, Nagpa, Alg1, ENSMUSG00000087168, Eef2kmt, Mettl22, Carhsp1, Clec16a, Tnp2,
Prm1, Rmi2, Snn, Txndc11, Zc3h7a, Rsl1d1, 2610020C07Rik, Gspt1, Mir1945, Snx29, Ercc4, Parn, A930007A09Rik, Rrn3, Ntan1, ENSMUSG00000099314, Mpv17l, Pdxdc1, Nde1, Marf1, Cep20, Abcc1, Ube2v2, Prkdc, Mcm4,
Mzt2, Spidr, Yars2, Dnm1l, Top3b, Mapk1, Ppil2, Ube2l3, Rimbp3, Hic2, Gm49573, Tmem191, Crkl, Lztr1, Thap7, Gm49785, Smpd4, Ccdc74a, Klhl22, Ess2, AA914427, Slc25a1, Dgcr6, Ranbp1, Trmt2a,
ENSMUSG00000087556, Gnb1l, Rtl10, Septin5, Gm49601, Cdc45, Ufd1, 2510002D24Rik, Gm28539, Hira, Mrpl40, Klhl24, Yeats2, Abcc5, Eif2b5, Ap2m1, Abcf3, Gm15760, Alg3, Eef1akmt4, Eef1ece2, Psmd2, Eif4g1, Fam131a, Polr2h,
Vps8, Map3k13, 1300002E11Rik, Tmem41a, Senp2, Tra2b, Dnajb11, Tbccd1, Eif4a2, Rfc4, ENSMUSG00000116733, Gm6630, Bcl6, Gm37419, Gm31814, Mir28a, Opa1, Atp13a3, Lsg1, Fam43a, Xxylt1, Acap2, Ppp1r2, Bdh1, Gm15743,
Dlg1, Ncbp2, Ncbp2as2, Senp5, Pak2, Pigx, Cep19, Nrros, Rnf168, Dynlt2b, Tfrc, Tnk2, Rubcn, Lrch3, Iqcg, Rpl35a, Lmln, Zfp148, 1700007L15Rik, Umps, Gm15829, Sec22a, Hspbap1, Parp9, Dtx3l,
ENSMUSG00000086324, Wdr5b, Fam162a, Mix23, Iqcb1, Eaf2, Golgb1, Gm49599, Hcls1, Fbxo40, Rabl3, Gtf2e1, Lrrc58, Cox17, ENSMUSG00000095464, Adprh, ENSMUSG00000097576, Cd80, Timmdc1, Tmem39a, Ccdc191, Qtrt2, Naa50, Atp6v1a, Rmp64,
Cd200r1, Ccdc80, Atg3, Slc35a5, Btla, Abhd10, Ift57, Cd47, Bbx, Nfkbiz, Zbtb11, ENSMUSG00000102101, Pcnp, Trmt10c, Senp7, Tfg, Nit2, ENSMUSG00000097876, Tbc1d23, Filip1l, Cmss1, Dcbld2, ENSMUSG00000086827, Cpox, Cldnd1,
Riox2, Arl6, 4930547E14Rik, Arl13b, Rbm11, Hspa13, Samsn1, Usp25, Btg3, 4930478L05Rik, D16Ertd472e, Gm2349, Mir155hg, Mir155, Hemk2, Ltn1, Usp16, Cct8, B130034C11Rik, Bach1, Tiam1, Gm49704, Sod1, Mis18a, Cfap298,
ENSMUSG00000116607, Synj1, Donson, Gm10785, Atp5po, ENSMUSG00000087190, Mrps6, Slc5a3, Gm49711, Smim11, Rcan1, Runx1, Setd4, Cbr1, Dop1b, Chaf1b, Hlcs, Pigp, Ttc3, Vps26c, Dyrk1a, ENSMUSG00000116822, Ets2, 1600002D24Rik, Psmg1,
Brwd1, ENSMUSG00000117289, Hmgn1, Get1, Lca5l, Prdm15, Zbtb21, Tfb1m, 1700102H20Rik, Arid1b, Tmem242, Snx9, Synj2, Serac1, Gtf2h5, Tulp4, Ezr, Sft2d1, 4930506C21Rik, Gm49987, Qki, Prkn, Pacrg, Agpat4, Map3k4,
4732491K20Rik, Igf2r, ENSMUSG00000089525, Acat2, Wdr27, 1600012H06Rik, Fam120b, Tbp, Psmb1, Pdcd2, Chd1, Rgmb, Riok2, Gm53028, Ppp2r1a, Gm49761, Zfp160, Zfp54, Zfp51, Gm49691, Gm50433, Zfp948, Zfp983, ENSMUSG00000117070, ENSMUSG00000098164,
Zfp945, 6330415G19Rik, Zfp213, Zfp13, Hcfc1r1, Thoc6, Pkmyt1, Paqr4, 9530082P21Rik, Srrm2, Elob, Prss41, Prss30, Pdpk1, Amdhd2, Tedc2, Ccnf, Abca3, Abca17, Rnps1, D330041H03Rik, Eci1, E4f1, Bricd5, Mlst8,
Zfp598, Noxo1, Gfer, Tbl3, Rps2, Snora64, Snora78, ENSMUSG00000090101, Ndufb10, Msrb1, Meiob, Hagh, Fahd1, Spsb3, Nubp2, Mrps34, Eme2, Mapk8ip3, Ift140, Cramp1, Telo2, Clcn7, Uqcc4, Unkl, Tsr3,
Gnptg, Lmf1, Chtf18, Rpusd1, Ciao3, Wdr24, Jmjd8, Stub1, Rhbdl1, Wdr90, Rab40c, Capn15, 1700022N22Rik, Rab11fip3, Nme4, Mrpl28, Fam234a, Luc7l, ENSMUSG00000118107, Dusp1, Ergic1, Atp6v0e, Crebrf, Bnip1, Gm17382,
Kifc5b, Phf1, Cuta, Itpr3, Smim29, ENSMUSG00000116884, Nudt3, Gm49741, Pacsin1, Ilrun, Snrpc, Taf11, Gm49801, Zfp523, ENSMUSG00000117171, Gm49874, ENSMUSG00000002250, Fance, Rpl10a, Gm49889, Tead3, Srpk1, Kctd20, ENSMUSG00000117080, Srsf3,
Gm16196, Trp53cor1, Ppil1, Gm50068, Mtch1, Pim1, Gm26885, Tbc1d22b, Tmem217, Tmem217b, Gm28052, Cmtr1, Ccdc167, ENSMUSG00000117434, Zfand3, Gm50019, Btbd9, Gm50240, Wdr4, Gm50103, Ndufv3, Pknox1, ENSMUSG00000093323, Cbs, U2af1,
Sik1, ENSMUSG00000088406, Hsf2bp, Rrp1b, Pdxk-ps, Brd4, Gm26549, Akap8, Akap8l, Zfp871, ENSMUSG00000091968, Zfp799, Cyp4f41-ps, Zfp472, Zfp763, Zfp101, Adamts10, Zfp414, Hnrnpm, Rab11b, ENSMUSG00000090952, Angptl4, Ndufa7, Rps28, Cd320,
Kifc1, Daxx, BC051226, Tapbp, Gm19412, Rgl2, Pfdn6, Wdr46, Rps18, Vps52, H2-K2, ENSMUSG00000092512, AA388235, H2-K1, Ring1, Mir219a-1, Gm26940, Mir219c, Hsd17b8, Slc39a7, Rxrb, Gm20427, H2-DMb2, Tap1, Psmb9,
Psmb8, Gm20496, H2-Eb1, ENSMUSG00000092415, Tsbp1, ENSMUSG00000082103, Fkbpl, Gm20461, Atf6b, Dxo, Whr1, Zbtb12, Ehmt2, Neu1, 1110038B12Rik, Gm25744, Lsm2, ENSMUSG00000073415, Abhd16a, Csnk2b, Gpank1, Bag6, Mir6973a, Gm16181, Atp6v1g2,
Nfkbil1, H2-D1, H2-Q4, ENSMUSG00000079505, H2-Q7, Vars2, Gtf2h4, Ddr1, ENSMUSG00000086867, ENSMUSG00000092219, Tubb5, Mdc1, Dhx16, Atat1, Mrps18b, Ppp1r10, Abcf1, ENSMUSG00000092368, H2-T23, H2-T22, Gm6034, H2-T13, H2-T10, ENSMUSG00000092277, ENSMUSG00000092457,
Trim39, Trim26, Ppp1r11, Polr1has, Polr1h, ENSMUSG00000106106, Cenpq, Mmut, Cd2ap, Enpp4, Supt3, Cdc5l, B230354K17Rik, Spats1, Aars2, Nfkbie, Hsp90ab1, Slc29a1, Gm16172, Mad2l1bp, Gtpbp2, Polh, Xpo5, Polr1c, Yipf3,
Lrrc73, Dlk2, Abcc10, Ttbk1, Dnph1, Cul9, Mrpl2, Klc4, Cul7, Rrp36, Mea1, Klhdc3, Cnpy3, Pex39, Rpl7l1, Tbcc, Trerf1, Taf8, Ccnd3, Gm20517, Bysl, Med20, Tomm6, Tomm6os, Tfeb,
Nfya, Oard1, Dazl, Tbc1d5, ENSMUSG00000102212, ENSMUSG00000102744, Satb1, Rab5a, Kat2b, Sgo1, Pot1b, Zfp119a, Zfp959, Zfp119b, Mpnd, Sh3gl1, Chaf1a, Ubxn6, Hdgfl2, Sema6b, Tnfaip8l1, Mydgf, Dpp9, Mir7b, A230051N06Rik,
Ticam1, Uhrf1, Kdm4b, Ptprs, Safb2, Safb, Lonp1, Ndufa11, Vmac, Nrtn, Mllt1, Clpp, Alkbh7, Gtf2f1, ENSMUSG00000109739, Khsrp, Tnfsf9, Gm11110, Tnfsf14, Gpr108, Nudt12, Fbxl17, Pja2, Man2a1, Vapa,
Ppp4r1, Ralbp1, ENSMUSG00000117335, Ankrd12, Ndufv2, Washc1, Rab12, Arhgap28, Zbtb14, ENSMUSG00000073374, ENSMUSG00000097282, Tgif1, ENSMUSG00000097154, Lpin2, Smchd1, Ndc80, Mettl4-ps1, Spdyaos, Wdr43, ENSMUSG00000117637, Lbh, Lclat1, E330032C10Rik, Ehd3, Dpy30,
Yipf4, Birc6, Ttc27, Crim1, ENSMUSG00000117648, Fez2, Strn, Heatr5b, Gpatch11, Cebpzos, Cebpz, Ndufaf7, Cyp1b1, Atl2, Hnrnpll, Galm, Srsf7, Ttc39d, Gemin6, Thumpd2, Eml4, C430042M11Rik, Gm19696, Zfp36l2, Thada,
Dync2li1, Gm49969, Lrpprc, Ppm1b, 1110020A21Rik, Prepl, Camkmt, Prkce, Epas1, Rhoq, Pigf, Cript, Calm2, ENSMUSG00000117414, Msh2, Msh6, Ppp1r21, Mettl4, 2700099C18Rik, Gm20939, Crem, Gm6225, Gm7400, Map3k8, 4833419F23Rik,
Gm50096, Mtpap, Zeb1, ENSMUSG00000063087, ENSMUSG00000103138, Arhgap12, Kif5b, ENSMUSG00000117519, Epc1, Mir1893, Gm28529, Ccny, Thoc1, Usp14, Rock1, Esco1, Snrpd1, Mib1, Gprasp3, Riok3, Rmc1, Npc1, Cabyr, Impact, Ss18,
Taf4b, Trappc8, Rnf138, Mapre2, Zfp397, Rmp24, Rprd1a, Pik3c3, Slc25a46, ENSMUSG00000092124, Sap130, Ammecr1l, Wdr33, Iws1, Map3k2, Ercc3, Mir6361, Stard4, Srp19, Reep5, Fam13b, Brd8, Kif20a, Cdc23, Cdc25c,
ENSMUSG00000097755, Fam53c, Reep2, Egr1, Etf1, Hspa9, Sil1, Gm50149, Paip2, Gm50163, Spata24, Gm50318, Ube2d2a, ENSMUSG00000118358, Pura, Cystm1, Ankhd1, Sra1, Slc35a4, Apbb3, Tmco6, Ndufa2, Ik, Wdr55, Zmat2,
ENSMUSG00000065145, Taf7, Hdac3, Rell2, Fchsd1, Gnpda1, Nr3c1, Yipf5, Prelid2, Rbm27, Gm4013, Dcp2, Ccdc112, Fem1c, Tmed7, Eif1a, Ap3s1, Atg12, Commd10, ENSMUSG00000117588, Dtwd2, Gm16283, Tnfaip8, ENSMUSG00000086600, Hsd17b4,
Srfbp1, Snx2, Cep120, Csnk1g3, Gramd2b, Phax, Aldh7a1, Gm50283, Lmnb1, Prrc1, Slc12a2, Isoc1, Smim3, Dctn4, Rbm22, Rps14, Tcof1, Hmgxb3, Slc26a2, Csnk1a1, Adrb2, Gm9949, Txnl1, Wdr7, Fech,
Nars1, Nedd4l, ENSMUSG00000114210, Sec11c, Pmaip1, Chmp1b, Gm50169, Tubb6, Afg3l2, Prelid3a, Ptpn2, Seh1l, Gm26910, Ldlrad4, Rnmt, Mims1, 4930503L19Rik, Stard6, Mbd2, Mex3c, Elac1, Cxxc1, Mbd1, Lipg, BC031181,
Gm50313, Dym, Smad7, Gm20544, Ctif, Smad2, Ier3ip1, ENSMUSG00000117732, Katnal2, Atp5f1a, Haus1, Epg5, Adnp2, Rbfa, Naa12, Txnl4a, Slc66a2, Ctdp1, Nfatc1, Atp9b, Mbp, Rpl21-ps8, ENSMUSG00000117888, 4930445N18Rik, Tshz1,
Zfp407, Cndp2, Cyb5a, Timm21, Fbxo15, Socs6, Rttn, Mir6359, Tmx3, Gm45871, Mrpl21, Ighmbp2, Cpt1a, Tesmin, 1810055G02Rik, Gm36608, ENSMUSG00000117739, Chka, ENSMUSG00000082848, Tcirg1, Ndufv1, Gstp1, Cdk2ap2, Tmem134, Aip,
Coro1b, Rps6kb2, ENSMUSG00000097233, Rad9a, Gm30082, Clcf1, ENSMUSG00000117873, Pold4, ENSMUSG00000117718, Ssh3, Kdm2a, Pcx, Lrfn4, Rce1, Rbm4b, Rbm14, Gm21992, Actn3, Zdhhc24, Bbs1, Peli3, Mrpl11, Gm54420, Brms1, Rab1b,
Sf3b2, Gm50203, Eif1ad, Banf1, Sart1, ENSMUSG00000117959, Fosl1, Ccdc85b, Efemp2, Snx32, Gm31166, Ap5b1, Kat5, Rela, Sipa1, Map3k11, Pcnx3, Kcnk7, Znrd2, Gm50387, Malat1, Gm37376, Frmd8, Slc25a45, Tigd3,
Pola2, Syvn1, Vps51, Cdca5, Zfpl1, Sac3d1, Snx15, Arl2, Ppp2r5b, Atg2a, Sf1, ENSMUSG00000079467, Nrxn2, Gm14965, Rps6ka4, Ccdc88b, Prdx5, Trmt112, Kcnk4, Plcb3, Ppp1r14b, Fkbp2, Vegfb, Dnajc4, Stip1,
Macrod1, Cox8a, Naa40, Mark2, Spindoc, ENSMUSG00000099923, Rtn3, Atl3, Slc3a2, Gm25855, Gm25894, ENSMUSG00000108414, Wdr74, Stx5a, Tex54, Nxf1, Tmem179b, Taf6l, Polr2g, Zbtb3, Hnrnpul2, Ttc9c, Bscl2, Ubxn1, Ints5,
Ganab, B3gat3, Tut1, Incenp, ENSMUSG00000118100, Gm50324, Fth1, Fads2, Fen1, Tmem258, Syt7, Sdhaf2, Cpsf7, Tmem138, Cyb561a3, Ddb1, Tkfc, A430093F15Rik, Slc15a3, ENSMUSG00000118027, Ccdc86, Gm8369, Ms4a6b, ENSMUSG00000100529, Mrpl16,
Osbp, Dtx4, Fam111a, Zfp91, Lpxn, Gm44505, Psat1, Cep78, C130060C02Rik, Vps13a, ENSMUSG00000046388, Carnmt1, Zfand5, 1110059E24Rik, Abhd17b, Tjp2, Fxn, Pabir1, Zng1, Smarca2, Pum3, Rfx3, Plpp6, Spata6l, Cdc37l1,
Ak3, Gm9895, Rcl1, Jak2, Plgrkt, Cd274, Ric1, A930007I19Rik, Ermp1, Brd10, Gm50373, Ranbp6, Sgms1, Atad1, Pten, Ankrd22, Stambpl1, Fas, Ifit1, Ifit1bl2, Gm50173, Gm32081, ENSMUSG00000087783, Pcgf5, Hectd2,
Tnks2, Btaf1, Marchf5, Cpeb3, Kif11, Exoc6, Fra10ac1, Tbc1d12, Hells, Pdlim1, Sorbs1, Aldh18a1, Tctn3, Entpd1, Gm16027, Zfp518a, Mir8092, Tm9sf3, Pik3ap1, Frat2, Pgam1, Zdhhc16, Exosc1, Gm23113, Morn4,
Pi4k2a, Zfyve27, R3hcc1l, Hps1, Gm16244, Got1, Slc25a28, BC037704, Entpd7, Cutc, Cox15, Dnmbp, Erlin1, Chuk, Cwf19l1, Bloc1s2, ENSMUSG00000117796, Slf2, Mrpl43, Twnk, Sfxn3, ENSMUSG00000117848, Kazald1, Fbxw4, Npm3,
Gm15491, Oga, Ldb1, Pprc1, Nolc1, Nfkb2, 4833438C02Rik, Wbp1l, Borcs7, Nt5c2, Ina, Taf5, Pdcd11, Atp5mk, Sh3pxd2a, Gm19557, Stn1, Slk, Sfr1, Gsto1, Gsto2, ENSMUSG00000092966, Itprip, Xpnpep1, Add3,
Mxi1, Smndc1, ENSMUSG00000117768, Dusp5, Gm50394, Pdcd4, Gpam, ENSMUSG00000118099, Acsl5, Casp7, Ccdc186, Ablim1, Fhip2a, B230217O12Rik, Eno4, Pdzd8, Rab11fip2, ENSMUSG00000091378, Cacul1, ENSMUSG00000092655, Eif3a, Prdx3, Zfp950, Csf2ra, Rpp38,
Meig1, Dclre1c, Suv39h2, Fam107b, Sephs1, Mcm10, Upf2, Gata3, Atp5f1c, Kin, Gm13261, Gm36932, Gm37520, Gm37975, Pfkfb3, Rbm17, Gm17490, Gm37881, Il15ra, Ankrd16, Fbh1, Pter, Trdmt1, Stam, Stamos,
Arl5b, Nsun6, Nebl, Mllt10, Dnajc1, Commd3, 4930426L09Rik, Pip4k2a, Msrb2, Otud1, Arhgap21, Gm13375, Enkur, Thnsl1, Abi1, Yme1l1, Mastl, Psd4, Ehmt1, Zmynd19, Dph7, Nsmf, ENSMUSG00000092845, Nrarp, Tor4a,
Nelfb, Tubb4b, Cysrt1, Ndor1, Tmem203, Anapc2, Ssna1, Grin1, Man1b1, Dpp7, Uap1l1, Sapcd2, Npdc1, Fut7, Abca2, Paxx, Traf2, Edf1, Phpt1, Ajm1, Rabl6, Bmyc, Ubac1, Tmem250, Qsox2,
Dnlz, ENSMUSG00000086779, Sec16a, 0610009E02Rik, Egfl7, Gm20532, Agpat2, Dipk1b, Surf6, Gm24134, Surf2, Surf1, Surf4, Stkld1, Rexo4, Cacfd1, Wdr5, Gm25541, Gm13421, Ralgds, Gtf3c5, Tsc1, Cfap77, Setx, Ntng2,
6530402F18Rik, Med27, Rapgef1, Coq4, Trub2, Urm1, Cercam, Odf2, Gle1, Dync2i2, Pkn3, Zdhhc12, Zer1, Tbc1d13, Spout1, Kyat1, Lrrc8a, ENSMUSG00000100747, Nup188, Dolk, Sh3glb2, Miga2, Ptpa, ENSMUSG00000075416, Tor1a,
BC005624, Usp20, Fnbp1, Gpr107, D330023K18Rik, Ncs1, Exosc2, Abl1, Aif1l, Nup214, Pomt1, ENSMUSG00000086216, Uck1, Golga2, Swi5, Dnm1, Ciz1, Bbln, Ptges2, Slc25a25, Gm37169, Dpm2, Pip5kl1, ENSMUSG00000075405, St6galnac6,
Fpgs, Cdk9, Mir2861, Mir3960, Sh2d3c, Tor2a, Ttc16, Ptrh1, Stxbp1, Niban2, Gm13523, Slc2a8, Mapkap1, Gapvd1, Hspa5, Rabepk, Fbxw2, Phf19, Traf1, Cntrl, Rab14, Stom, Ttll11, Morn5, Ndufa8,
Mrrf, Rbm18, Rc3h2, Rabgap1, Zbtb26, Zbtb6, Strbp, Lhx2, ENSMUSG00000108210, Nr6a1, Rpl35, Golga1, Scai, Arhgap15, Qtman, Zeb2, Zeb2os, ENSMUSG00000098566, Gm13481, Acvr2a, Orc4, Mbd5, Epc2, Mmadhc, Gm13483,
Rbm43, Nmi, Rif1, Stam2, Nr4a2, ENSMUSG00000084938, 4930555B11Rik, Gpd2, ENSMUSG00000054181, Pkp4, Wdsub1, Baz2b, ENSMUSG00000086603, Marchf7, Ly75, Rbms1, Tank, Psmd14, Ifih1, Stk39, Cers6, Spc25, Dhrs9, Bbs5, Fastkd1,
Ppig, Phospho2, Cfap210, Gorasp2, Gm26558, Tlk1, Dcaf17, Mettl8, Slc25a12, Hat1, Metap1d, Itga6, Map3k20, Cdca7, Sp3, Ola1, Scrn3, Cirsr, Wipf1, Atf2, Lnpk, ENSMUSG00000087205, Mtx2, Hnrnpa3, Gm24574,
Agps, Ift70b, Ift70a1, Rbm45, Fkbp7, Plekha3, Cwc22, Ube2e3, Itprid2, Dnajc10, Dusp19, Nup35, Gm13686, Calcrl, Selenoh, Med19, Tmx2, Gm28635, Zdhhc5, Clp1, Ypel4, Slc43a1, Mtch2, Kbtbd4, Ndufs3,
Slc39a13, Ddb2, Arfgap2, Cstpp1, Harbi1, Atg13, Mir6999, Dgkz, ENSMUSG00000087018, Phf21a, Pex16, Cry2, Slc35c1, Prdm11, Trp53i11, Cd82, Ext2, Alkbh3os1, Alkbh3, Hsd17b12, Api5, Gm10801, Prr5l, Commd9, Ldlrad3,
Trim44, Cd44, Apip, Pdhx, Cat, Abtb2, Nat10, Fbxo3, 4931422A03Rik, A930018P22Rik, Hipk3, Platr14, Cstf3, Qser1, Eif3m, Rcn1, Elp4, Immp1l, Kif18a, Lin7c, Lgr4, Ccdc34, Lpcat4, Slc12a6, ENSMUSG00000096764,
Emc4, Emc7, Arhgap11a, Cdin1, Gm13977, Spred1, Fam98b, Gpr176, Eif2ak4, Srp14, Bmf, Bub1b, Pak6, Ccdc32, Rpusd2, Knl1, Rad51, Rmdn3, Vps18, Ino80, Chp1, Exd1, Nusap1, Oip5, Ndufaf1,
Rtf1, Itpka, Rpap1, Mga, Gm28042, ENSMUSG00000087458, Jmjd7, Ehd4, Vps39, Capn3, Zfp106, Snap23, Cdan1, AV039307, Ttbk2, Ubr1, Mapda, Lcmt2, Tubgcp4, Zscan29, Trp53bp1, Pdia3, Catsper2, Serf2, Golm2,
Gm14019, Eif3j1, ENSMUSG00000104603, Spg11, B2m, Trim69, Shf, ENSMUSG00000081219, Spata5l1, Bloc1s6, Bloc1s6os, Sqor, Myef2, Ctxn2, Shc4, Eid1, Secisbp2l, Cops2, Galk2, Atp8b4, Usp8, Trpm7, Sppl2a, Ncaph, Snrnp200,
1810024B03Rik, Ciao1, Tmem127, Stard7, ENSMUSG00000103957, Fahd2a, Zfp661, Mrps5, Mtln, Morrbid, Gm29010, Zc3h8, Polr1b, Chchd5, Slc20a1, Gm56350, Snrpb, Idh3b, Vps16, Pced1a, Ptpra, Lzts3, Ddrgk1, Slc4a11, Dnaaf9,
Atrn, ENSMUSG00000085566, Adissp, ENSMUSG00000087405, Cenpb, Ap5s1, Mavs, Pank2, Smox, Tmem230, Pcna, ENSMUSG00000087377, Cds2, Gpcpd1, Shld1, Mcm8, Trmt6, Crls1, Gm14104, Tasp1, Kif16b, Dstn, Rrbp1, Snx5, Mgme1,
Ovol2, ENSMUSG00000084837, Kat14, Pet117, Rbbp9, Sec23b, Smim26, Dtd1, Naa20, Crnkl1, Cfap61, Xrn2, Nxt1, Gzf1, Napb, Zfp120, Zfp1001, Apmap, Entpd6, Psmf1, Fam110a, Srxn1, Csnk2a1, Tbc1d20, Rbck1,
Trib3, Sox12, 6820408C15Rik, Zcchc3, H13, Ttll9, Pdrg1, Tm9sf4, Tspyl3, Plagl2, Mapre1, Cbfa2t2, 1700003F12Rik, Necab3, Pxmp4, Zfp341, ENSMUSG00000097602, Chmp4b, Eif2s2, Dynlrb1, Map1lc3a, Pigu, Mir695, Trp53inp2, Ncoa6,
Ggt7, Acss2, Trpc4ap, Edem2, Mmp24os1, Eif6, Gm16098, Ergic3, 6430550D23Rik, Cpne1, Rbm12, Gm28036, Nfs1, Romo1, Rbm39, Phf20, Cnbd2, Scand1, Tgif2, 5730471H19Rik, Rab5if, 5430405H02Rik, Sla2, Ndrg3, Dsn1,
Samhd1, Rbl1, Manbal, Src, Ctnnbl1, Tti1, Rprd1b, Ralgapb, Actr5, Ppp1r16b, Dhx35, Plcg1, Zhx3, Srsf6, Ift52, Mybl2, Tox2, Oser1, ENSMUSG00000099632, Fitm2, ENSMUSG00000053353, Ttpal, Serinc3, 0610039K10Rik, Pkig,
Stk4, Sys1, Gm14302, Gm20458, Pigt, Dnttip1, Wfdc3, Ube2c, ENSMUSG00000086453, Snx21, Acot8, Zswim3, Zswim1, Ctsa, Neurl2, Pcif1, Eya2, Sulf2, Arfgef2, Cse1l, Ddx27, Znfx1, Zfas1, Gm25878, ENSMUSG00000098430,
Slc9a8, Rnf114, Spata2, Snai1, Ube2v1, Cebpb, Gm14321, ENSMUSG00000092849, Mocs3, Dpm1, ENSMUSG00000093752, Nfatc2, Zfp64, Zfp217, Pfdn4, Gm16796, Cass4, Rtf2, LOC118568483, Rae1, Rbm38, Pmepa1, Pmepa1os, Rab22a, Ppp4r1l-ps,
Vapb, Stx16, Gnas, Nelfcd, Ctsz, Prelid3b, Psma7, Ss18l1, Cables2, Gid8, Mir124a-3, ENSMUSG00000098051, Ythdf1, Arfgap1, Ppdpf, Helz2, Rtel1, Zgpat, Arfrp1, Lime1, Tpd52l2, Dnajc5, Uckl1, Zfp512b, Samd10,
Prpf6, Rgs19, Polr3k, Pex2, Zc2hc1a, Hey1, Mrps28, Zbtb10, Pag1, Fabp5, Impa1, Zfand1, Snx16, Ythdf3, Pde7a, Hps3, Hltf, Tbl1xr1, Nceh1, Tnfsf10, Eif5a2, 1700112D23Rik, Rpl22l1, ENSMUSG00000103827, Sec62,
ENSMUSG00000097786, Gpr160, Phc3, Zmat3, Pik3ca, Zfp639, Mfn1, Ndufb5, Mrpl47, Ttc14, Dnajc19, Mccc1, Mccc1os, Acad9, Zfp267, Exosc9, Ccna2, Bbs7, Bltp1, Fgf2, Afg2a, Nudt6, Spry1, Gm42922, Ankrd50,
Hspa4l, Plk4, Larp1b, Pgrmc2, D3Ertd751e, Sclt1, Ndufc1, 5031434O11Rik, Gm38200, ENSMUSG00000104166, Gm37170, Gm30292, Cog6, Ufm1, Supt20, Dclk1, Wwtr1, Commd2, Rnf13, Tsc22d2, Siah2, 4930593A02Rik, Gpr171, P2ry12, Mbnl1,
Gm38326, Dhx36, ENSMUSG00000103905, Miso1, Slc33a1, Gmps, Ssr3, ENSMUSG00000048916, Tiparp, 4931440P22Rik, Mir8120, Lekr1, Ccnl1, Gm37305, Rsrc1, Mlf1, Gfm1, Mfsd1, Ift80, Smc4, Kpna4, Ppm1l, Nmd3, Gm24150, Rapgef2,
6430573P05Rik, Fnip2, 4930589L23Rik, Etfdh, 4930579G24Rik, Tmem144, Map9, Plrg1, ENSMUSG00000074513, Tmem154, Fbxw7, Gatb, ENSMUSG00000085527, Glt28d2, Gm37240, ENSMUSG00000106508, Sh3d19, Rps3a1, Gm37933, Dclk2, Etv3, Sh2d2a, Prcc, Mrpl24, Mettl25b,
Isg20l2, Crabp2, Iqgap3, Mef2d, 1700113A16Rik, Rhbg, Cct3, Tsacc, Pmf1, Lmna, Mex3a, Ubqln4, Lamtor2, Ssr2, Arhgef2, ENSMUSG00000093390, Khdc4, Gm43714, Syt11, ENSMUSG00000078684, Gon4l, Rusc1, Hcn3, Clk2, Scamp3,
Entrep3, ENSMUSG00000086718, Gba1, Mtx1, Thbs3, Muc1, Krtcap2, Trim46, Dpm3, Efna1, Adam15, Zbtb7b, Gm15417, Flad1, Cks1b, Shc1, Pygo2, Pbxip1, Pmvk, Adar, Ube2q1, 4632404H12Rik, Atp8b2, Hax1, Gm19710,
Ltap1, Ubap2l, Gm53012, Tpm3, Rab13, Rps27, Jtb, Slc39a1, Crtc2, Dennd4b, Ilf2, Snapin, Chtop, S100a3, Tdrkh, ENSMUSG00000097515, Gm42463, Snx27, Cgn, Pogz, Psmb4, Rfx5, ENSMUSG00000085956, Pip5k1a, Vps72,
Lysmd1, Scnm1, Mir8099-1, Tnfaip8l2, Gabpb2, Gm16740, Cdc42se1, Mllt11, Prune1, Arnt, Ctss, Ensa, ENSMUSG00000106383, Mcl1, Ecm1, Tars2, Rprd2, Prpf3, Gm26594, Mrps21, C920021L13Rik, Ciart, Anp32e, Bola1, H2ac21,
Gm15444, ENSMUSG00000106431, H3c15, H2ac19, ENSMUSG00000106587, H2ac18, Gm20634, ENSMUSG00000105610, ENSMUSG00000095701, ENSMUSG00000064796, Terc, Rbm8a, 6330549D23Rik, Pex11b, Gm42957, Gphr, Gja5, Acp6, Chd1l, Gm43075, Sec22b, Gm15999, Wars2, Gdap2, Wdr3,
Gm43121, Tent5c, ENSMUSG00000053957, Man1a2, Trim45, Ttf2, ENSMUSG00000083546, Atp1a1, Sike1, Csde1, Nras, Dennd2c, Bcas2, Trim33, Gm43066, Olfml3, Gm10964, Gm15471, Ptpn22, ENSMUSG00000084760, Magi3, Lrig2, ENSMUSG00000105659, Slc16a1, Gm24223,
Ppm1j, Rhoc, Cttnbp2nl, Kcnd3os, Wdr77, Atp5pb, Gm42890, Cimap3, ENSMUSG00000106093, Dram2, Cept1, Lrif1, Lamtor5, Strip1, ENSMUSG00000078604, Ahcyl1, Gstm1, Gstm4, Gnai3, Cyb561d1, Psma5, ENSMUSG00000085102, Celsr2, Cfap276, Elapor1,
Tmem167b, Taf13, Stxbp3, Prpf38b, Vav3, Prmt6, Rnpc3, Extl2, Slc30a7, Gm26358, Dbt, Sass6, Trmt13, Slc72a1, Slc35a3, 1700061I17Rik, F3, Gm43823, Arhgap29, Dnttip2, ENSMUSG00000057359, Mir760, ENSMUSG00000105057, Usp53, Sec24d,
Mettl14, Snora24, ENSMUSG00000104960, Camk2d, Larp7, Zgrf1, Alpk1, Ap1ar, Gm43653, Elovl6, Gm35986, Egf, Gar1, Pla2g12a, Mcub, Sec24b, Ostc, Rpl34, Gm42997, Lef1, Lef1os1, Hadh, Cyp2u1, ENSMUSG00000097761, Aimp1,
Tbck, Ints12, Gstcd, Ppa2, Gm43254, Tet2, Gm42567, Cenpe, Cisd2, Nfkb1, H2az1, ENSMUSG00000105676, Lamtor3, Gm43689, Trmt10a, Mttp, Adh5, Metap1, Eif4e, Mir1956, Stpg2, Pdlim5, Gbp3, Gbp2, Kyat3,
Gtf2b, Pkn2, 9530052C20Rik, Gm43646, 4930519L02Rik, Lmo4, Selenof, Hs2st1, Sh3glb1, Odf2l, Znhit6, Bcl10, 2410004B18Rik, Dnai3, Ssx2ip, Ctbs, Spata1, Gng5, Prkacb, Fubp1, Dnajb4, Miga1, Usp33, St6galnac3, Rabggtb,
ENSMUSG00000065463, Gm43400, Acadm, Cryz, Tyw3, Zranb2, ENSMUSG00000105834, 1810013D15Rik, Cth, Ankrd13c, Srsf11, Lrrc40, Gm43362, Tmem68, Tgs1, Rps20, Gm24016, Fam110b, Ubxn2b, Sdcbp, Tox, Asph, ENSMUSG00000092724, Cfap418, ENSMUSG00000106355,
Plekhf2, Ndufaf6, Trp53inp1, Ccne2, Ints8, Virma, Rad54b, Gem, Pdp1, 1700123M08Rik, Tmem67, Otud6b, Tmem64, Osgin2, Cpne3, Rmdn1, Atp6v0d2, Ccnc, Pnisr, Ndufaf4, Ufl1, Map3k7, ENSMUSG00000083872, Bach2, ENSMUSG00000087049,
Casp8ap2, Mdn1, Lyrm2, Rragd, Ube2j1, 4933421O10Rik, Srsf12, Pnrc1, Akirin2, Slc35a1, Zfp292, Mob3b, C9orf72, ENSMUSG00000084828, Aco1, Tzmp1, Topors, Ndufb6, Aptx, Dnaja1, Mir207, Smu1, Nfx1, Nol6, Ubap2,
Dcaf12, Ubap1, Kif24, Nudt2, Dctn3, Galt, Ccl27a, Dnajb5, Vcp, Stoml2, Atosb, ENSMUSG00000096974, Atp8b5, Tesk1, Arhgef39, Tpm2, Tln1, Creb3, Gba2, Rgp1, Hint2, Fam221b, Tmem8b, Ccin, Clta,
Gne, Grhpr, Zbtb5, 1700055D18Rik, Polr1e, Fbxo10, Tomm5, Trmt10b, Exosc3, Dcaf10, Slc25a51, Shb, Tdrd7, Ncbp1, Tstd2, Xpa, Trmo, Anp32b, Nans, Coro2a, Tbc1d2, Col15a1, Alg2, Sec61b, ENSMUSG00000098518,
Erp44, Invs, Tex10, Zfp189, Mrpl50, Rnf20, Smc2, Smc2os, Nipsnap3b, Abca1, Slc44a1, Fsd1l, Tmem38b, Klf4, Elp1, Abitram, Ctnnal1, Tmem245, Ptpn3, D630039A03Rik, Ecpas, Dnajc25, ENSMUSG00000092345, Susd1, E130308A19Rik,
Inip, Snx30, Slc31a2, Slc31a1, Fkbp15, Prpf4, Cdc26, Wdr31, Hdhd3, Alad, Rgs3, Tmem268, Trim32, Megf9, Tle1, C630043F03Rik, Kdm4c, ENSMUSG00000085482, Dmac1, Ttc39b, Snapc3, Psip1, Ccdc171, Cntln, Rraga,
Haus6, Dennd4c, Rps6, Acer2, Focad, Klhl9, Gm26566, Gm49890, Cdkn2a, Tusc1, Caap1, Plaa, Ift74, Mysm1, ENSMUSG00000086251, Jun, Fggy, Hook1, 9530080O11Rik, Tm2d1, ENSMUSG00000088548, Pgm1, Jak1, 0610043K17Rik, Leprot,
Dynlt5, Gm12709, Mier1, Dnai4, Cyb5rl, Mrpl37, Lrrc42, Ift25, Ndc1, Magoh, Czib, Cpt2, Scp2, Coa7, Tut4, Orc1, Prpf38a, Cc2d1b, Gm12743, Txndc12, Btf3l4, Kti12, Nrdc, Osbpl9, Rnf11,
Faf1, Spata6, Cmpk1, Gm24045, Stil, Efcab14, Atpaf1, Mob3c, Mknk1, Nsun4, Lrrc41, Uqcrh, Rad54l, Mast2, Ipp, Gpbp1l1, Ccdc17, C530005A16Rik, Prdx1, Ccdc163, Mmachc, Tesk2, Urod, Hectd3, Eif2b3,
Dynlt4, Btbd19, Plk3, Rps8, Gm26330, Snord55, Kif2c, ENSMUSG00000095676, ENSMUSG00000094405, Rnf220, Eri3, Dmap1, Atp6v0b, Ipo13, St3gal3, Kdm4a, Cdc20, Slc2a1, Gm12898, Ybx1, Gm37817, Ppih, Ppcs, Zmynd12, Foxj3,
Frg2f1, Hivep3, Foxo6, Ctps1, Gm8439, Nfyc, Zfp69, Zmpste24, Rlf, Ppt1, Cap1, Macf1, Ndufs5, Akirin1, Mycbp, Rragc, Gm12905, Utp11, Inpp5b, Mtf1, Yrdc, 1110065P20Rik, Maneal, Gnl2, Dnali1,
Snip1, Zc3h12a, Mrps15, Oscp1, Lsm10, Stk40, Gm12946, Mnmip1, Thrap3, Trappc3, Adprs, Ago3, Clspn, Psmb2, Zmym4, Zmym6, Tmem35b, Zscan20, Phc2, Ak2, Yars1, S100pbp, Zbtb8a, Tmem234, Eif3i,
Iqcc, Kpna6, Tmem39b, Khdrbs1, Ptp4a2, Pef1, Zcchc17, Snrnp40, Pum1, Ptpru, Mecr, Epb41, Gmeb1, ENSMUSG00000077323, Gm28872, Taf12, Rab42, Snora16a, Snhg12, ENSMUSG00000105911, Snora73a, Snhg3, Sesn2, Atp5if1, Gm12999,
Dnajc8, Eya3, Smpdl3b, Rpa2, Ppp1r8, Wasf2, Gpr3, Map3k6, Sytl1, Wdtc1, Slc9a1, Mir5122, Gpatch3, Gpn2, Arid1a, Rps6ka1, Dhdds, Crybg2, Ubxn11, Sh3bgrl3, Cep85, Zfp593, Stmn1, ENSMUSG00000092812, Paqr7,
Aunip, Ldlrap1, Maco1, Rsrp1, Syf2, Runx3, ENSMUSG00000086884, Srrm1, Nipal3, Srsf10, Pnrc2, Fuca1, Hmgcl, Pithd1, Eloa, E2f2, Asap3, Zfp46, Hnrnpr, Luzp1, Kdm1a, Ephb2, Zbtb40, Cdc42, ENSMUSG00000101493,
Hspg2, Usp48, Kif17, Pink1, ENSMUSG00000098364, Mul1, Otud3, Micos10, Capzb, Ubr4, Pax7, Rcc2, Padi2, Atp13a2, Crocc, Necap2, Szrd1, Fbxo42, Cplane2, Zbtb17, Spen, Ddi2, Dnajc16, Casp9, Prdm2,
Vps13d, Tnfrsf1b, Tnfrsf8, Zfp933, Mfn2, Plod1, 2510039O18Rik, Mthfr, Clcn6, Agtrap, Mad2l2, Fbxo44, Fbxo2, Ubiad1, Mtor, Exosc10, Masp2, Pex14, Cenps, Kif1b, Ube4b, Slc25a33, ENSMUSG00000084807, Spsb1, H6pd,
Eno1, Rere, Errfi1, 1700045H11Rik, Park7, Tnfrsf9, Gm23405, Vamp3, Camta1, Dnajc11, Phf13, Klhl21, Gm9768, Zbtb48, Nol9, Tas1r1, Plekhg5, Acot7, Icmt, Rpl22, A430005L14Rik, Dffb, Cep104, Tprg1l, Ttc34
